# neuropeptide signaling pathway (GO:0007218)

Organism: Rattus norvegicus
Source: miEAA, GO Annotations indirect mature

microRNAs (3):
rno-miR-29a-3p rno-miR-9a-5p rno-miR-21-5p
